Set: Spondylocostal dysostosis 3
Species: Homo sapiens
Database: Enrichr library Rare Diseases AutoRIF Gene Lists
Set type: genes associated with a disease
Resource: https://amp.pharm.mssm.edu/geneshot/

Genes (23):
ARSD, COG1, DLK1, DLL1, DLL3, EGF, HES1, HES7, HEY2, JAG1, LFNG, MESP2, MTM1, NODAL, NOTCH1, NOTCH2, NOTCH3, POFUT1, RYR1, RYR2, RYR3, SCD, TBX6
